# retinal arterial tortuosity

Organism: Homo sapiens
Source: GenCC gene-disease validity submissions

Genes (1):
- COL4A1 (collagen type IV alpha 1 chain): supportive (autosomal dominant, Orphanet) PMID:25228067

Identifier: MONDO:0008373
